Pathway: superpathway of lipoate biosynthesis and incorporation (PDH, KGDH, GCV)
Species: Saccharomyces cerevisiae
Database: YeastCyc, ConsensusPathDB

Genes (3):
AIM22 LIP2 LIP5
